Organism: Mus musculus
Source: Mouse Genome Informatics, Mammalian Phenotype annotations of single-gene genotypes

Genes whose perturbation gives this phenotype (1):
- Cpne7 (copine VII): Cpne7<tm1Parkj>/Cpne7<tm1Parkj> PMID:38105557

Phenotype: increased dental pulp cell apoptosis
increase in the number of dental pulp cells undergoing programmed cell death
Identifier: MP:0031626
Synonyms: elevated dental pulp cell apoptosis
Parent terms: is a abnormal dental pulp cell apoptosis
